Organism: Homo sapiens
Source: ChEA3 tissue library, lung
Content: genes co-expressed with the factor in samples of this tissue

Co-expressed genes (300):
AGR3, CYB5A, SLPI, TPPP3, CXCL17, DNALI1, RBM6, CYP4X1, ZNF204P, SELENOW, CIMAP3, SFTPB, SPAG8, TEKT2, CCDC191, CIMIP1, IFT57, RSPH1, CYP4B1, ANKRD65, ZRANB2, WFDC2, TMT1A, SFTA3, CFI,
TRA2A, SELENBP1, BDH2, MS4A8, CFAP91, ARGLU1, TMEM50B, CHKB, SNTN, CIRBP, RNASE1, TEKT1, FOLR1, CFAP53, ANAPC4, CAPSL, NME5, MGP, ECHDC1, PFDN5, WSB1, UBXN10, CFAP52, LAPTM4A, SFTA2,
CDK5RAP3, HNRNPDL, RSPH4A, CCDC146, C11orf16, CDHR3, ZDHHC11B, VAMP8, SAXO2, MORN2, CFAP44, CTSH, PPOX, C11orf52, LRRC23, LRRC46, CYP2B7P, CFAP276, CFAP90, ZMAT1, RSRP1, ODAD4, TCIM, MORN5, PLEKHS1,
CFAP43, CIMIP2B, CFAP57, AMY2B, FAM13C, DNAI1, CFAP144, SLC25A27, ZC2HC1A, CNKSR1, SLC15A2, FOXJ1, COX4I2, HSD17B11, DRC1, MAPK15, DNAI2, HIGD1B, CIBAR2, TSTD1, VWA3A, RIBC1, NPC2, NEK11, LRRC71,
SLC35A1, TMEM125, RP11-467J12.4, SRSF5, SCNN1B, CFAP45, TSPAN1, NSUN7, DUOXA1, CIMAP1B, MTARC2, BPIFB1, CFAP73, CFAP126, ECHDC2, SPAG6, SERPINI2, LDLRAD1, GSTA4, RAB17, EFNA1, CFAP298, CCDC39, PPP1R14C, SCNN1G,
SPMIP6, LRRC18, OSCP1, C7orf57, PLXNB1, PRDX5, CDS1, GAS2L2, SLC44A4, SCPEP1, FAM216B, CFAP77, CCDC17, MUC15, DYNLRB2, CFAP65, ERP27, HSPD1P21, COMMD6, NEIL1, SCGB1A1, LUC7L3, HNMT, RPGR, SPAG17,
CFAP210, TTC21A, MPZL2, SFTPC, SRSF11, NAPSA, SPTSSA, DNAAF1, CAPS, FANK1, HLA-DMA, DUOX1, RNPC3, RP11-359M6.2, STOML3, NR2C1, ERICH3, DNAI7, FLRT3, DYNLT1, ENPP5, LZTFL1, SAT1, TMPRSS2, ECRG4,
DYNLT5, GRAMD2A, ZBBX, WIF1, SDC4, TMEM87A, DLEC1, FAAH, VPS29, SERPINB6, KLKB1, RABL2A, CFAP70, MRPS25, ODAD2, PEBP4, EZR, CD164L2, FXYD3, DRC3, CLIC6, SFTPA1, ACADL, SRSF3, CAT,
ATP5IF1, CCDC181, GPX3, DYDC2, DCDC2B, ANKRD66, SLC25A29, ST6GALNAC2, DNAJA4, C6orf118, PEBP1, CLXN, TSGA10, IFT172, SLC34A2, ALAD, SPARCL1, SPATS1, TMEM190, SGCA, SACK1E, TMEM198B, IFT88, SPATA6, SELENOP,
CRACDL, KNDC1, MAP3K19, SPATA18, MUC1, BICDL2, NHLRC3, IRF9, SLC25A36, ENTREP1, DSTN, CENATAC, ZNF385B, GPC3, TSPAN13, ZMYND10, TSPAN12, VPS36, IFT140, ATP2C2, UBA7, NKX2-1, GPR162, STING1, OMG,
CCDC78, CHST9, RPL22, LMBRD1, FAM184A, PACRG, ORMDL1, RFX3, PMVK, TSNAXIP1, FMO2, CFAP206, MBIP, REV1, CD9, PLEKHB1, LRRIQ1, IRX3, CBY1, SPEF1, RPS20, CABCOCO1, CALM2, FABP6, CDC42,
CCNL2, SDR16C5, APOBEC4, CYP2J2, CLK1, LRRC10B, MDH1B, PLEKHG7, SERPING1, CDHR4, ODAD3, LAMP3, ANKRD29, CNGA4, USP2, MTERF2, CFAP100, MLF1, ID4, DRC5, DRAM1, WDR38, MARCHF10, ARMC2, DRC11

Transcription factor: HMGN3 (high mobility group nucleosomal binding domain 3)
